GO term: cytosol
Species: Bos taurus
Database: Gene Ontology annotations
Description: The part of the cytoplasm that does not contain organelles but which does contain other particulate matter, such as protein complexes.
Identifier: GO:0005829
Parent terms: is a cellular anatomical structure; part of cytoplasm
Child terms with annotated genes: phosphopyruvate hydratase complex (4); chaperonin-containing T-complex (15); hemoglobin complex (13); 6-phosphofructokinase complex (3); ribonucleoside-diphosphate reductase complex (2); guanylate cyclase complex, soluble (3); IkappaB kinase complex (5); cytosolic ribosome (187); cytosolic proteasome complex (1); TSC1-TSC2 complex (2); apoptosome (2); 6-phosphofructo-2-kinase/fructose-2,6-biphosphatase complex (2); canonical inflammasome complex (10); ER membrane insertion complex (10); Las1 complex (1); ripoptosome (3); presynaptic cytosol (11); postsynaptic cytosol (11); mCRD-mediated mRNA stability complex (4); sulfurtransferase complex (9); GLI-SUFU complex (2)
Aspect: cellular component
Evidence codes: IBA biological aspect of ancestor; IDA direct assay; IEA electronic annotation; ISA sequence alignment; ISS sequence or structural similarity; TAS traceable author statement

Genes annotated directly (50):
- ACO1 (aconitase 1): located in, IDA PMID:1281544; IEA | is active in, IBA
- ADA (adenosine deaminase): is active in, IEA; IBA
- AKR1A1 (aldo-keto reductase family 1 member A1): is active in, IBA | located in, IEA | part of, ISS
- ALDH1A1 (aldehyde dehydrogenase 1 family member A1): is active in, IBA | located in, IDA PMID:7786847; IEA
- ALDH3A1 (aldehyde dehydrogenase 3 family member A1): located in, IEA | is active in, ISS
- ANXA1 (annexin A1): located in, IDA PMID:8747329; IEA
- ANXA2 (annexin A2): located in, IDA PMID:8747329; IEA
- ANXA4 (annexin A4): located in, IDA PMID:8747329
- ARF1 (ADP ribosylation factor 1): located in, IDA PMID:9006918
- ARHGDIB (Rho GDP dissociation inhibitor beta): is active in, IBA | located in, IDA PMID:10802295; IEA
- CMTM3 (CKLF like MARVEL transmembrane domain containing 3): part of, IEA
- CNDP2 (carnosine dipeptidase 2): is active in, ISS; IBA | located in, IEA
- CRYL1 (crystallin lambda 1): is active in, IEA | located in, ISS
- CRYZ (crystallin zeta): is active in, IBA | located in, IDA PMID:15707356; ISS; IEA
- DNAAF11 (dynein axonemal assembly factor 11): is active in, IEA | part of, ISS
- DNAJC5 (DnaJ heat shock protein family (Hsp40) member C5): located in, IDA PMID:18596047; IEA
- DNM1L (dynamin 1 like): located in, IDA (part of brain) PMID:11514614; ISS; IEA
- FKBP1A (FKBP prolyl isomerase 1A): located in, IDA PMID:1701173; IEA; ISA PMID:11341768
- GABARAPL2 (GABA type A receptor associated protein like 2): located in, IDA PMID:12473658
- GDI1 (GDP dissociation inhibitor 1): is active in, IBA | located in, IDA PMID:2115118
- GHR (growth hormone receptor): located in, IDA (part of mammary gland epithelial cell) PMID:16174355 | is active in, IBA
- GK (glycerol kinase): is active in, IEA | located in, ISS; IEA
- GRK2 (G protein-coupled receptor kinase 2): located in, IDA PMID:11259422; IEA
- HARS1 (histidyl-tRNA synthetase 1): is active in, IEA; IBA
- JUP (junction plakoglobin): located in, IDA PMID:3530498; IEA
- MAP2 (microtubule associated protein 2): located in, IDA (part of brain) PMID:2561973
- MYO10 (myosin X): located in, TAS PMID:21666676; IEA
- NLRP5 (NLR family pyrin domain containing 5): is active in, IBA | located in, IDA (part of oocyte) PMID:16753072
- NT5C2 (5'-nucleotidase, cytosolic II): is active in, IBA | located in, IEA | part of, IDA PMID:9371705
- NUDT14 (nudix hydrolase 14): is active in, ISS | located in, IEA
- OPLAH (5-oxoprolinase, ATP-hydrolysing): is active in, IBA | located in, IDA PMID:14993790; IEA
- PAFAH1B1 (platelet activating factor acetylhydrolase 1b regulatory subunit 1): located in, IDA PMID:8028668
- PAFAH2 (platelet activating factor acetylhydrolase 2): located in, IDA PMID:9405438
- PARP1 (poly(ADP-ribose) polymerase 1): located in, IEA | is active in, ISS
- PDE1B (phosphodiesterase 1B): located in, IEA | part of, ISS
- PDE3A (phosphodiesterase 3A): is active in, IBA | located in, IEA | part of, IEA
- PDXP (pyridoxal phosphatase): is active in, IBA | located in, IDA PMID:15580268; IEA
- PEX5 (peroxisomal biogenesis factor 5): is active in, ISS; IBA; IEA | located in, ISS; IEA
- PGK1 (phosphoglycerate kinase 1): is active in, IBA; IEA | located in, ISS; IEA
- PPP2CA (protein phosphatase 2 catalytic subunit alpha): is active in, IBA; IEA | located in, TAS; IEA
- PPP2R1A (protein phosphatase 2 scaffold subunit Aalpha): is active in, IBA | located in, TAS
- PPP3CA (protein phosphatase 3 catalytic subunit alpha): is active in, IBA | located in, TAS
- PPT1 (palmitoyl-protein thioesterase 1): located in, IDA PMID:7901201
- PSMB8 (proteasome 20S subunit beta 8): located in, TAS; IEA | is active in, IBA
- PSME4 (proteasome activator subunit 4): located in, TAS; ISS; IEA
- PTER (phosphotriesterase related): is active in, ISS; IEA | located in, IEA
- SFN (stratifin): is active in, ISS; IEA
- TMSB4 (thymosin beta-4-like): is active in, IBA | located in, ISS PMID:1447300
- USO1 (USO1 vesicle transport factor): located in, IDA (part of epithelium of mammary gland) PMID:10927621; ISS; IEA
- YARS1 (tyrosyl-tRNA synthetase 1): is active in, ISS

Genes annotated directly: is active in, IBA (281):
LOC768255 PANK4 LOC112443696 RBMS2 ADH4 BPGM GSTA2 GOLPH3L ESD UBE2F GART 20ALPHA-HSD IPO8 RPS18 ARHGAP35 AKR1C3 PSMG1 AFAP1L2 RDH8 USP12 HELZ EIF6 A0A3Q1LUN8 TRMT10A WDR4
GRHPR PABPC5 ARHGEF9 STRIP1 CSF2RA TIPRL TRIM11 IGF2BP1 TOMM34 UBE2G2 ANKS1A HSPBAP1 TKT RIDA PNMT TESPA1 RIOK2 E1BA06 ECSCR UBL5 LOC132344360 GBA3 SORD EEF1D GLTPD2
P35478 LOC505773 NUBP2 RINL PFKFB3 CSNK2A1 MTR ZWINT UBL7 PPP2R5E GSTA1 DARS1 ARHGDIA EIF2AK4 MTHFD1L RACK1 TXNRD2 NBEAL1 HSP90AB1 RABL6 HSPA13 USP13 BHMT2 NNMT SHPK
MCTS1 RAD23B GPRASP2 PYGM PRDX4 IFIT2 F1MNQ4 FABP6 HK3 PTRH2 RPS3A CFTR LGALS9 TRIM4 PABPC4L SRP54 RIN1 GSS RABGEF1 LOC512805 NGLY1 FABP12 BICD2 LTA4H RND1
RND2 NOS3 USP37 LOC506594 LOC112446467 GSTA5 A0A3Q1MC38 TXN GPI USP50 PTPN5 SETD6 FKBP8 ARRB1 GOT1L1 UBQLN3 SELENOV HSPH1 ASL RANGAP1 AKR1D1 AFAP1 LOC515578 RNF10 PPEF2
MTAP ATXN10 PFKFB2 PFKFB1 A0A3Q1MGV5 PLA2G4A GALK1 HSBP1L1 USP1 STRIP2 MAP3K1 CERT1 TPK1 G3MWX2 G3N2V5 PPP2R2B PGAM2 UBE2M PGM1 LOC516736 DXO DVL3 FABP3 LOC101904477 EFTUD2
LTV1 RHOF STON1 PMP2 ADH5 UBXN2A AHCYL2 FABP2 DNPEP ERI3 PYGB PRDX1 YOD1 ARG1 DOCK6 HAUS1 SNX15 ZFP36L2 OAS1X RBMS1 UPP1 SPRY1 LOC132342107 A0A3Q1MNN0 PPP2R2C
HSBP1 ILRUN UBQLNL XYLB TKTL2 OSBPL8 ANAPC16 TPP2 GPRASP3 PLEKHA8 AFAP1L1 TKFC ARHGDIG LOC790312 RAD23A TSC22D1 EEF1AKMT3 USP5 IRS1 OAS2 AFG2B HPRT1 ITPA E1B959 TRAPPC3L
PRKACB GAPDHS UBE3D TPT1 CAD KDM8 A0A3Q1LND7 PPEF1 OASL EEF1B2 RPAP2 HSPA2 RASEF HSPA1A GGACT F1MBW4 SSB THA1 AK1 CRABP1 CSTA DUSP9 FAM72A DNAJB5 DNAJA2
LOC132345588 NSFL1C RBP5 HSP90AA1 VPS28 LOC790134 RRM2B AMD1 USP28 RHOD AP2M1 RHOC NMT2 FABP9 LOC101906939 GALE LOC107132228 HSPA8 USP30 ULK3 FBP2 DENND1C LCMT1 PPP5C AKR1B1
TYMS FBP1 DNAJA1 USP26 RBMS3 LYPLA1 CDK15 USP42 PPP2CB ASNS GSK3A RIC8A CSNK2A2 UROS PSMG2 TIGAR OSBPL10 OAS1Y SH3GL1 MVK METTL21A SCP2D1 PPM1N ACO2 AK5
GIGYF1 AHSA2 METAP1 MEIG1 CA3 ATOX1

Genes annotated directly: located in, IEA (1508):
A0A3Q1LRT3, A0A3Q1LX83, A0A3Q1M0D1, A0A3Q1M399, A0A3Q1M547, A0A3Q1M9K7, A0A3Q1MB50, A0A3Q1MQC4, A0AAA9RYL9, A0AAA9RZ66, A0AAA9S380, A0AAA9SKG6, A0AAA9SSP6, A0AAA9SWT3, A0AAA9T308, A0AAA9T5B5, A0AAA9T9G1, A0AAA9TAI1, A0AAA9THS2, A0AAA9TJD5, A0AAA9TJX2, A0AAA9TXI6, A0AAF6DM04, A0AAF6Z7L1, A0AAF6ZDH4,
A0ABI0NKU2, A0ABI0NKV7, A0ABI0NKW2, A0ABI0NL49, A0ABI0NLF5, A0ABI0NLK7, A0ABI0NMT7, A0ABI0NMV7, A0ABI0NNP9, A0ABI0NNQ3, A0ABI0NP76, A0ABI0NQ32, A0ABI0NRD1, A0ABI0NTY9, A0ABI0NUG7, A0ABI0NV95, A0ABI0NYH5, A0ABI0P043, A0ABI0P0B0, A0ABI0P230, A0ABI0P4E3, A0ABI0P4K0, A0ABI0P592, AACS, AAGAB,
AAMP, AARS1, ABCA12, ABCB4, ABCF1, ABCF2, ABHD10, ABHD14B, ABHD5, ABI2, ABL1, ABRAXAS2, ABTB1, ACACB, ACBD6, ACOT11, ACOT13, ACSBG2, ACSS2, ACTA2, ACTBL2, ACTC1, ACTG2, ACTR1B, ACTR3B,
ADO, ADRA1A, AGBL1, AGBL2, AGBL3, AGO2, AGTPBP1, AHCYL1, AHNAK, AHNAK2, AIFM2, AIMP2, AIP, AIRIM, AJUBA, AK7, AK8, AK9, AKAP10, AKAP11, AKAP12, AKR7A2, AKT1, AKT1S1, AKTIP,
ALDH1A3, ALOX12B, ALOX15B, ALPK1, ALS2, AMBP, AMBRA1, ANKIB1, ANKRA2, ANKRD1, ANKRD11, ANKRD2, ANKRD28, ANKRD34B, ANKRD37, ANKRD45, ANXA9, AP1AR, AP1G1, AP4B1, AP4M1, APAF1, APBB1IP, APC2, APLF,
APOB, AR, ARB2A, ARF6, ARFIP1, ARFIP2, ARHGAP18, ARHGAP26, ARHGAP29, ARHGAP32, ARHGAP4, ARHGAP45, ARHGEF1, ARHGEF18, ARHGEF26, ARHGEF7, ARID3A, ARID4B, ARL1, ARL14EP, ARL6, ARL6IP1, ARL8B, ARMC1, ARMC6,
ARMC7, ARMCX3, ARMH3, ARRB2, ASB10, ASB16, ASB18, ASF1B, ASPSCR1, ATF5, ATG10, ATG16L2, ATG4B, ATP23, ATP6V1G3, ATP6V1H, ATXN1, AXDND1, AXIN2, BAALC, BAG1, BAG6, BAIAP2L1, BAIAP3, BAK1,
BAP1, BBIP1, BBS5, BBS9, BCL2L1, BCL2L14, BCR, BET1L, BICD1, BID, BIRC7, BLK, BLOC1S2, BLOC1S3, BLTP3B, BLVRA, BPIFB4, BPTF, BRAP, BSPRY, BUB1B, C16H1orf116, C17H4orf46, C18H19orf12, C19H17orf75,
C1QBP, C2CD5, CA6, CA7, CABP4, CABP5, CALM2, CALR, CAMK2N2, CAMKK2, CAMSAP1, CAND2, CAPRIN1, CARHSP1, CARS1, CASP3, CASP7, CASTOR2, CAVIN2, CAVIN3, CAVIN4, CBLB, CBX7, CC2D1A, CC2D1B,
CCDC134, CCDC50, CCDC6, CCDC88A, CCDC88B, CCDC91, CCNA2, CCNB2, CCND3, CCT2, CCT4, CDC37, CDC37L1, CDC42BPG, CDC45, CDCA7, CDK16, CDK5RAP3, CDKN1A, CDKN1B, CDKN2D, CDKN3, CDO1, CEP55, CEP85,
CEP89, CFAP298, CFAP410, CFLAR, CHAC2, CHD9, CHML, CHMP1B, CHMP2B, CHMP3, CHMP4C, CHMP5, CHP2, CHPF, CHUK, CIAPIN1, CIDEA, CIP2A, CKB, CLEC16A, CLIC4, CLN3, CLN5, CLNS1A, CLOCK,
CMBL, CNBD2, CNBP, CNEP1R1, CNOT10, CNOT3, CNOT4, CNOT6L, CNOT9, CNPY4, COG3, COG4, COG5, COL21A1, COMMD1, COPB1, COPB2, COPG1, COPG2, COPS2, COPS3, COPS4, COPS7A, COPS7B, COPS8,
CORO1B, CORO7, CPLX1, CPLX2, CPLX3, CPSF7, CREB3, CRMP1, CRTC3, CRY2, CRYAA, CSDE1, CSK, CSRP3, CTNNAL1, CTPS1, CTPS2, CUEDC2, CUL1, CUL7, CUTC, CYFIP2, CYGB, CYTH1, DAO,
DAZAP1, DBNL, DCAF8, DCP1B, DCTN3, DCUN1D3, DCX, DDIT4, DDO, DDX20, DDX21, DDX25, DDX55, DDX56, DDX6, DENND2A, DENND4A, DENND4B, DENND4C, DENND5A, DEPDC5, DGKD, DGKE, DGKG, DGKI,
DGKQ, DGKZ, DGUOK, DHX58, DHX9, DIABLO, DIS3, DIS3L, DLC1, DLEC1, DNAAF2, DNAAF4, DNAAF5, DNAJA3, DNAJB8, DNAJC21, DNAJC7, DNAJC9, DND1, DNMBP, DNTT, DOCK10, DOCK3, DOCK4, DOCK5,
DOCK8, DOP1A, DOP1B, DPP3, DPP8, DRG1, DRG2, DTX2, DTX3L, DUS2, DUSP7, DVL2, DYNLL1, DYRK2, E1BIW5, ECD, ECSIT, ECT2, EEA1, EEF1AKMT2, EFNB2, EFR3B, EGLN1, EHBP1, EI24,
EIF2AK2, EIF2B1, EIF2B2, EIF2B3, EIF2B4, EIF2B5, EIF2S1, EIF2S2, EIF2S3, EIF3A, EIF3B, EIF3CL, EIF3D, EIF3E, EIF3K, EIF3L, EIF3M, EIF4G1, EIF4G2, ELAVL1, EML1, EML4, ENAH, ENGASE, EPM2A,
EPRS1, EPS15, EPS8L2, ERAL1, ERBB2, EXOC7, EXOSC1, EXOSC10, EXOSC2, EXOSC3, EXOSC4, EXOSC9, F1ME11, F1ML34, F1MUM6, F6RAZ8, F6RLW2, FADD, FAF1, FAM114A1, FAM120A, FAM47E, FARP1, FARP2, FARSB,
FAU, FBXL3, FCHO1, FCRLB, FER, FERMT1, FES, FGD1, FGFR1, FHOD1, FKBP3, FMN1, FMNL1, FMNL3, FMR1, FN3KRP, FNBP1L, FNIP1, FNIP2, FOS, FOXO3, FOXP3, FOXP4, FRMD8, FRMPD1,
FTCD, FTO, FUOM, FXN, FXR1, FXR2, FYN, G2E3, G3BP2, G3N2R1, G6PD, GAD2, GAK, GBA2, GCA, GCC1, GCC2, GCHFR, GCK, GEMIN2, GEMIN5, GGA1, GIMAP8, GIPC1, GIPC2,
GJA1, GLI3, GLMP, GLT1D1, GLYCTK, GMPS, GNA12, GNAI1, GNAI2, GNE, GOLGA3, GPATCH3, GPCPD1, GPER1, GPHN, GPS1, GPS2, GPSM1, GPX2, GRAP2, GRB2, GRK4, GSDMB, GSDMD, GSDME,
GSK3B, GSN, GSPT1, GSPT2, GSTT1, GTF2E2, HAAO, HABP4, HAP1, HARBI1, HCK, HCLS1, HDAC1, HDAC10, HDAC3, HDAC5, HDAC6, HDAC7, HDGFL3, HEATR5B, HECW1, HELB, HERC4, HERC6, HID1,
HIF1AN, HIPK3, HIVEP1, HK2, HLCS, HMMR, HNRNPD, HOMER1, HOMER3, HOOK2, HPGDS, HPS5, HPS6, HRAS, HSCB, HSPA4L, HSPB1, HSPB6, HSPB8, HSPB9, HTATIP2, HTRA1, HTT, HUS1, HYCC1,
HYCC2, IARS1, IBTK, ICA1, ID2, IDH2, IFI35, IFIT3, IGF2BP3, IGF2R, IGHMBP2, IKBKB, IKBKE, IL10RA, IL18, IL1B, IL22RA2, IL26, IL27, IL36G, IL37, ILF2, ILK, INPP5B, INPP5K,
INTS11, INTS9, IRAK1, IRAK4, IRF7, IRS2, IST1, ITCH, ITFG2, IVNS1ABP, JAK1, JMJD7, JOSD1, JOSD2, JPT1, KANK2, KARS1, KAT2B, KAT7, KATNAL1, KATNB1, KAZN, KCMF1, KCTD7, KDR,
KIDINS220, KIF11, KIF14, KIF15, KIF18B, KIF2A, KIF3A, KIF4A, KIF5B, KIN, KLC2, KLHDC8B, KLHL13, KLHL14, KLHL20, KLHL22, KLHL9, KMT2C, KMT2E, KNTC1, KPNA5, KPNB1, KRAS, KRT18, KRT20,
KRTAP10-8, KRTAP11-1, KRTAP12-2, KRTAP13-1, KRTAP13-2, KRTAP15-1, KRTAP16-1, KRTAP19-2, KRTAP24-1, KRTAP27-1, KRTAP3-1, KRTAP3-3, KRTAP4-7, KRTAP8-1, KYAT1, LAMP1, LAMTOR5, LANCL2, LAPTM5, LARP1, LARP4, LARS1, LATS2, LAX1, LCK,
LCP2, LECT2, LENG8, LEPROT, LEPROTL1, LGALS8, LIMA1, LIMK1, LIMK2, LLGL2, LOC100138853, LOC100141108, LOC100294937, LOC100300014, LOC100337223, LOC100847371, LOC100848572, LOC104968656, LOC107131803, LOC107132556, LOC107132672, LOC112442669, LOC112442676, LOC112445470, LOC112446327,
LOC112448430, LOC132343072, LOC132343073, LOC132343074, LOC132343634, LOC132344667, LOC132344669, LOC132344677, LOC132344715, LOC132344719, LOC507930, LOC511695, LOC519132, LOC529992, LOC534181, LOC615258, LOC616574, LOC617218, LOC782057, LOC783329, LOC783607, LOC783879, LOC785155, LOC785216, LOC786363,
LOC786410, LOC787051, LPIN3, LRP1, LRRC1, LRRC25, LRRK1, LRRK2, LSM4, LURAP1, LYLDT1, LYPLAL1, LZTFL1, LZTS2, M6PR, MACIR, MALT1, MAP2K4, MAP3K11, MAP3K12, MAP3K14, MAP3K20, MAP3K8, MAP4K5, MAP7,
MAPK3, MAPK7, MAPK8IP1, MAPT, MARCHF7, MARK2, MBIP, MBLAC1, MBNL1, MCM3AP, MCM5, ME1, MESD, METAP2, METTL13, METTL3, MEX3A, MGLL, MIDN, MIGA2, MINDY4, MIOS, MIPOL1, MKKS, MKLN1,
MLC1, MLX, MMP3, MOB1B, MOB2, MOCS1, MORC2, MPG, MPP4, MSI2, MTMR3, MTMR4, MTMR7, MTMR9, MVB12B, MVP, MYB, MYH11, MYH9, MYO1F, MYO5A, MYO5C, MYO6, MYO7A, MYO9B,
MYPN, N4BP1, N4BP2, NAA10, NAA11, NAA15, NAA16, NAA20, NAA25, NAA30, NAA35, NAA40, NADSYN1, NANOS1, NANOS3, NANS, NARS1, NBR1, NCAM1, NCAPD2, NCAPH, NCBP1, NCBP2, NCCRP1, NCF1,
NCF4, NCK1, NCKAP1L, NCOA3, NCS1, NDRG1, NDRG2, NDRG4, NEDD4, NEDD9, NEK4, NEK6, NEMF, NEU2, NEURL1B, NEUROD4, NF2, NFAT5, NFATC3, NFE2L2, NFKB2, NFKBIA, NFKBIE, NFS1, NGB,
NIBAN1, NIBAN2, NISCH, NLN, NLRC3, NLRP3, NMBR, NME1, NME2, NMRK1, NMRK2, NOCT, NOD1, NOL3, NOP53, NOTCH4, NPAS4, NPEPPS, NPLOC4, NQO1, NQO2, NR3C1, NRBP1, NRP1, NT5C3A,
NT5C3B, NT5DC3, NTMT1, NTN1, NTRK2, NUFIP2, NWD1, NXN, NXT1, ODAM, OGT, OLFM4, ORAI2, OSBPL6, OSGEP, OTOG, OTUD4, P4HB, PACSIN1, PACSIN3, PADI1, PAFAH1B2, PAK2, PALD1, PAPOLG,
PAPSS1, PARG, PARP10, PARP14, PARP9, PC, PCID2, PCMT1, PCTPA, PCTPB, PCTPC, PDC, PDCD11, PDCD2L, PDCD6IP, PDCL3, PDE10A, PDE11A, PDE9A, PDGFC, PDLIM4, PDPK1, PDRG1, PDSS2, PDZRN3,
PEF1, PER1, PEX1, PEX19, PEX7, PFKL, PFKP, PGM2, PGPEP1, PGPEP1L, PHETA1, PHETA2, PHF23, PHKG2, PHLDB2, PHLPP2, PI4K2B, PICK1, PIGN, PIK3C2A, PIK3C2B, PIK3CB, PIK3CD, PIK3R2, PIK3R5,
PIKFYVE, PIM3, PIP4K2A, PIP4K2C, PIP5K1A, PIP5K1C, PKHD1, PLA2G4E, PLCE1, PLCG1, PLCG2, PLEKHA1, PLEKHA5, PLEKHA7, PLEKHG1, PLEKHG2, PLEKHG3, PMAIP1, PML, PMM1, PNPT1, POGZ, POLA1, POLR1C, POLR2A,
POLR3A, POLR3B, POMP, POU1F1, PPFIA1, PPFIBP1, PPFIBP2, PPIL4, PPM1D, PPP1CA, PPP1R12A, PPP1R13B, PPP1R13L, PPP2R3C, PPP2R5A, PPP3CB, PPP4C, PPP4R3A, PPP4R4, PRDM16, PRDX5, PREPL, PREX1, PRICKLE1, PRKAG1,
PRKAG2, PRKAG3, PRKCD, PRKCE, PRKCH, PRKCI, PRKD1, PRKD2, PRKN, PRMT1, PRMT2IP, PRMT3, PROX1, PRR7, PRRC2C, PRTN3, PRXL2B, PSKH1, PSMA8, PSMB11, PTK2B, PTK6, PTMA, PTPN12, PTPN2,
PTPN23, PUM2, PXK, PXN, PYCARD, PYROXD1, RAB13, RAB14, RAB1A, RAB23, RAB24, RAB3A, RAB3GAP2, RAB40B, RAB4B, RAB5A, RAB6A, RABEP1, RABEP2, RABGAP1, RAD21, RAD51, RAD51C, RAF1, RALBP1,
RALGDS, RAN, RANBP10, RANBP9, RAP1B, RAP2A, RAP2B, RAP2C, RAPGEF4, RAPGEF6, RASA1, RASA4B, RASAL1, RASGRF1, RASGRP1, RASGRP2, RASSF10, RASSF2, RB1CC1, RBM14, RBM18, RC3H1, RCOR3, RCSD1, RDH14,
RECQL5, RELA, RELB, RELT, REPS1, REPS2, RERG, RFFL, RFWD3, RGS1, RGS13, RGS22, RGS5, RGS6, RGS7, RHEB, RHOBTB3, RIC8B, RILPL2, RIMOC1, RIPK2, RIPK3, RIPOR1, RIPOR2, RLBP1,
RMND5B, RNASEH2A, RNF111, RNF114, RNF126, RNF14, RNF169, RNF31, RNF32, RNF34, RNF7, RNH1, RPGRIP1L, RPIA, RPL10A, RPL18, RPL19, RPL23, RPL27, RPL29, RPL34, RPL36, RPL38, RPL6, RPLP0,
RPLP1, RPS12, RPS21, RPS23, RPS25, RPS26, RPS28, RPS29, RPS6KA1, RPS6KB2, RPS8, RPTOR, RRAGC, RRAGD, RRM1, RRM2, RRP8, RUFY1, RUFY3, RUNX2, RUSC2, RUVBL1, RUVBL2, RWDD1, RXRB,
S100A14, S100A8, S100A9, S100B, SAC3D1, SACK1G, SAP18, SAPCD2, SAR1A, SAR1B, SAT1, SBDS, SCEL, SCHIP1, SCLY, SCNN1A, SCOC, SCYL1, SCYL3, SDCBP, SDE2, SEC14L1, SEC16A, SEC23B, SEC24A,
SEC24B, SEC24C, SEC24D, SEC31B, SELENBP1, SEMA5B, SENP2, SERF1B, SERGEF, SERPINB4, SERPINB9, SERPINE2, SGSM3, SH2B1, SH2D3C, SH2D4A, SH3BP1, SH3D19, SH3KBP1, SHFL, SHOC2, SHQ1, SIAH2, SIRT2, SIX5,
SKAP1, SKAP2, SKIC3, SKP2, SLC2A1, SLC2A10, SLC2A4, SLC34A2, SLC44A1, SLC46A1, SLC66A2, SLC8A3, SLC9B1, SMAD1, SMAD2, SMAD3, SMAD5, SMAD7, SMC4, SMG6, SMG7, SMURF1, SMURF2, SNAI2, SNAP29,
SNAPIN, SNCG, SNF8, SNRPD3, SNUPN, SNX1, SNX2, SNX27, SNX5, SNX6, SNX8, SOCS6, SORL1, SPACA9, SPAG1, SPAG5, SPAG9, SPAST, SPATA18, SPATS2L, SPC25, SPG11, SPHK2, SPINK5, SPIRE1,
SPMIP9, SPR, SPRED1, SPRED2, SPRY2, SPTBN1, SQSTM1, SRGAP2, SRP14, SRP19, SRP68, SRP72, SRP9, SRPK1, SRXN1, SS18L1, SSTR2, STAB2, STAC, STAC2, STAC3, STAMBP, STARD7, STAT2, STAT3,
STAT6, STING1, STK11, STK16, STK24, STK26, STK36, STK40, STOX1, STRADB, STX10, STX16, STX5, STXBP1, STXBP2, STXBP3, SUFU, SULT1B1, SULT4A1, SULT6B1, SYAP1, SYK, SYNCRIP, SYNPO, SYS1,
TAB1, TAB2, TAB3, TACC2, TAOK1, TASL, TASOR2, TASP1, TBATA, TBC1D10A, TBC1D10B, TBC1D10C, TBC1D15, TBC1D16, TBC1D2, TBC1D23, TBC1D2B, TBC1D5, TCL1A, TCP1, TDO2, TDRD3, TEC, TENT4B, TEPSIN,
TERT, TES, TESC, TFEB, TGM1, TGS1, THTPA, TIA1, TIAL1, TIAM2, TLN1, TLN2, TMCC1, TMEM50B, TMEM88, TMF1, TNIK, TNIP1, TNIP2, TNKS, TNPO1, TNRC18, TNRC6A, TNRC6B, TNRC6C,
TNS4, TOM1L1, TOP2B, TOPAZ1, TOX3, TP53BP2, TP53INP1, TP53INP2, TPCN2, TPPP2, TPRKB, TRAF2, TRAF5, TRAF6, TRAPPC10, TRAPPC2, TRAPPC2L, TRAPPC9, TREML1, TREX1, TRIM16, TRIM26, TRIM41, TRIM47, TRIM52,
TRIM56, TRIM6, TRIM65, TRIM8, TRIO, TRIP4, TRIP6, TRMT2A, TRPC4AP, TRUB1, TSC2, TTBK2, TTC1, TTC7B, TTF2, TTLL5, TUT4, TWSG1, TXK, TXNDC11, TXNDC17, TXNDC9, TXNL1, TXNRD3, UBA6,
UBAC1, UBAP1, UBASH3A, UBE2O, UBE2Z, UBE3A, UBQLN4, UBXN1, UBXN2B, UFL1, ULK1, UNC13D, UNC45A, UNC5CL, UNKL, UPF3B, URM1, UROC1, UROD, USH1C, USH1G, USP11, USP25, USP4, USP45,
USP48, USP8, UXT, VAMP3, VAMP8, VASH1, VASH2, VAV2, VCPKMT, VIM, VPS26A, VPS26B, VPS29, VPS35, VPS41, VPS4A, VPS4B, VPS50, VPS51, VPS52, VPS53, VPS54, VTA1, VTI1A, VTI1B,
VWA3B, VWCE, WARS1, WAS, WASHC1, WASHC2C, WASHC5, WBP2, WDFY1, WDFY3, WDR1, WDR11, WDR26, WDR44, WDR45B, WDR81, WDTC1, WHAMM, WIPI2, WRAP53, WT1, WWC1, WWC2, WWOX, WWP1,
XPNPEP1, XPNPEP3, XPO1, XPO4, XPO5, XPO6, XPOT, YAP1, YES1, YKT6, YWHAB, YWHAG, ZAP70, ZBTB33, ZBTB8B, ZC3H4, ZC3HAV1L, ZCCHC7, ZFAT, ZFYVE16, ZFYVE28, ZFYVE9, ZKSCAN7, ZNF175, ZNF263,
ZNF34, ZNF385A, ZNF395, ZNF746, ZNRF1, ZSCAN23, ZUP1, ZW10

Genes annotated directly: is active in, IEA (56):
HERC5 ZNFX1 RIMKLB RPE FBXW8 DDX41 MMADHC UPB1 MAPK11 SST DHPS GYS2 PPP1R3C PNPO DRC9 RIMKLA CTSD EEFSEC MGRN1 DNLZ EP300 NADK HNMT PHGDH DCAF12
LPIN1 QPRT DPH5 HMOX1 FDPS DPH1 USP6NL DPH2 QNG1 CHKA LYN CCS C2CD4C GMDS PUS10 LRRC23 UBR4 CASP1 GMPPB TRNT1 UPP2 WNK1 UFSP1 ITSN1 TUBA1A
MSTO1 MDM2 TBK1 BLOC1S6 GYS1 GDA

Genes annotated directly: located in, IEA | is active in, IBA (21):
- PREP (prolyl endopeptidase)
- FABP7 (fatty acid binding protein 7)
- CRABP2 (cellular retinoic acid binding protein 2)
- PDXK (pyridoxal kinase)
- UBA5 (ubiquitin like modifier activating enzyme 5)
- TKTL1 (transketolase like 1)
- PRKAR2A (protein kinase cAMP-dependent type II regulatory subunit alpha)
- POR (cytochrome p450 oxidoreductase)
- SH3RF1 (SH3 domain containing ring finger 1)
- MARS1 (methionyl-tRNA synthetase 1)
- ZFP36 (ZFP36 ring finger protein)
- PMM2 (phosphomannomutase 2)
- MIF4GD (MIF4G domain containing)
- EIF2D (eukaryotic translation initiation factor 2D)
- THOP1 (thimet oligopeptidase 1)
- GLRX3 (glutaredoxin 3)
- UACA (uveal autoantigen with coiled-coil domains and ankyrin repeats)
- G3BP1 (G3BP stress granule assembly factor 1)
- PLIN2 (perilipin 2)
- SEC14L2 (SEC14 like lipid binding 2)
- CPTP (ceramide-1-phosphate transfer protein)

Genes annotated directly: is active in, IBA | located in, IEA; ISS (4):
DPYD, FKBP4, IDH1, MOCS2

Genes annotated directly: located in, IEA; ISS (36):
TGM2, PYCR3, IMPDH2, TICAM1, ALDH7A1, WDR77, NMI, RILPL1, RAC1, SNRPB, ACACA, CDK5, NLRC4, NHLRC2, PMVK, SPSB1, MOCS3, FBXO7, RARS1, CEP290, AOX1, GGCT, SNRPD1, SNCA, ARFGEF1,
IL1A, KCNIP3, HIF1A, DCT, FANK1, DNAJC3, RNF25, UBXN6, SNX17, TFE3, FKBP6

Genes annotated directly: is active in, IBA | located in, IEA (150):
CARNMT1, ARHGEF10L, HSPA6, MAP1B, AASDHPPT, PIN1, ADH7, IREB2, PABPC1, OSBPL3, PRKD3, EEF2, CASP9, HSPA4, CASP14, DENND1B, PGLS, HKDC1, PPID, PDCD5, OSBP, USP19, LOC100139670, DUSP6, FMNL2,
DNAJA4, IPO11, OXSR1, CALB2, LRCH3, PRKAR2B, VCP, JAK3, PRDX2, HMGCLL1, ARHGAP5, ZC3HAV1, OSBPL7, CABLES1, URI1, NLRC5, FABP5, LOC281806, BEX3, BHMT, ZC3H15, C26H10orf90, CTNNBIP1, RBM38, PANK2,
DNAJB1, AREL1, SAV1, SACK1D, PCBD1, QARS1, NOS2, ETF1, MAP1A, STARD10, TELO2, GDI2, USP24, PANK1, PACRG, CHM, MVB12A, PNP, E1B705, SPSB4, TRIM68, LTN1, PSMD9, ATG3, TBC1D8B,
CDK19, ALMS1, GOT1, RIOK1, MLLT11, PLA2G4F, DUSP10, MTERF4, INPPL1, CTIF, RIC1, BCL2L15, ATIC, TBC1D17, SETD4, C25H16orf89, RIOK3, HK1, ACOT12, PYGL, SPATS2, CMIP, LARP4B, SH3BGRL, UBQLN1,
SCGN, CNDP1, ADSL, HSPA1L, ALDH9A1, ITPRID2, DNAJB4, GIT1, KSR2, IPO7, ASPA, BAG3, PRDX3, AKR1C4, IPO9, LSG1, PHPT1, GSR, PPP2R5D, AKR1B10, PPIP5K2, CSE1L, PLA2G4D, OSBPL2, TYK2,
UBQLN2, PLIN5, RAP1GDS1, PPP6R2, PUM1, BAG5, LOC512869, CALB1, ATG13, VARS1, THRSP, SND1, NOD2, CASP4, ZNF622, NMT1, MAP3K2, PLA2G4B, IFTAP, PEX6, RBP1, TRIM39, MAP1S, PRRC2A, TNK2

Genes annotated directly: is active in, IEA | located in, IEA (30):
VAT1, TALDO1, MTOR, JAK2, DIXDC1, DELE1, GBE1, HSD17B1, ALOX5, MMACHC, HMBS, IDO1, CDA, KLHDC1, AFMID, PCBP1, PSPH, GGPS1, SEPSECS, COASY, NLRP1, SMS, SIRT1, LDHC, PKM,
YWHAZ, PSAT1, UBR1, FLAD1, FN3K

Genes annotated directly: located in, TAS; IEA (35):
ACTR2, TBCC, PSMA7, SRC, PFDN6, VBP1, PSMA1, PSMD12, PFDN5, PSMD5, PFDN4, PSMA2, ACTG1, ACTR3, PSMB7, PSMD3, PSMC5, TBCB, PSMD11, PFDN2, PSMA5, ACTA1, PSMD8, PPP3R1, PSMA6,
PSMD6, PFDN1, ACTB, PSMC4, PSMB1, ROCK2, PSMC2, PSMD10, PAAF1, PSMA3

Genes annotated directly: located in, IEA; ISS | is active in, IBA (12):
LIPE, IDE, NUBP1, DNAJC2, PCK1, CASTOR1, FBXL21, MVD, ASS1, HSPA14, DCTPP1, PRMT5

Genes annotated directly: is active in, IBA; IEA (13):
PGD, SRM, ADH1C, PRKACA, BBOX1, DVL1, NT5C1A, MAT1A, PTGES3, MPI, PRKAR1A, MTHFR, MTRR

Genes annotated directly: is active in, IBA | located in, ISS; IEA (29):
- ACLY (ATP citrate lyase)
- ACMSD (aminocarboxymuconate semialdehyde decarboxylase)
- AHCY (adenosylhomocysteinase)
- ALOX15 (arachidonate 15-lipoxygenase)
- AP5M1 (adaptor related protein complex 5 subunit mu 1)
- ARHGAP10 (Rho GTPase activating protein 10)
- CGAS (cyclic GMP-AMP synthase)
- CRPPA (CDP-L-ribitol pyrophosphorylase A)
- DPYSL2 (dihydropyrimidinase like 2)
- ECHDC1 (ethylmalonyl-CoA decarboxylase 1)
- FLCN (folliculin)
- GAPDH (glyceraldehyde-3-phosphate dehydrogenase)
- GAPVD1 (GTPase activating protein and VPS9 domains 1)
- GET4 (guided entry of tail-anchored proteins factor 4)
- GID8 (GID complex subunit 8 homolog)
- GIMAP6 (GTPase, IMAP family member 6)
- GPX1 (glutathione peroxidase 1)
- HIKESHI (heat shock protein nuclear import factor hikeshi)
- KLHL3 (kelch like family member 3)
- MIEN1 (migration and invasion enhancer 1)
- NDOR1 (NADPH dependent diflavin oxidoreductase 1)
- NTAQ1 (N-terminal glutamine amidase 1)
- PPIP5K1 (diphosphoinositol pentakisphosphate kinase 1)
- PPM1A (protein phosphatase, Mg2+/Mn2+ dependent 1A)
- PPM1B (protein phosphatase, Mg2+/Mn2+ dependent 1B)
- RHOA (ras homolog family member A)
- SARS1 (seryl-tRNA synthetase 1)
- SH3BGRL3 (SH3 domain binding glutamate rich protein like 3)
- SIRT5 (sirtuin 5)

Genes annotated directly: located in, TAS (26):
- ADRM1 (ADRM1 26S proteasome ubiquitin receptor)
- ARPC1B (actin related protein 2/3 complex subunit 1B)
- ARPC2 (actin related protein 2/3 complex subunit 2)
- ARPC3 (actin related protein 2/3 complex subunit 3)
- ARPC4 (actin related protein 2/3 complex subunit 4)
- ARPC5 (actin related protein 2/3 complex subunit 5)
- CALM (calmodulin-like)
- MYL6 (myosin light chain 6)
- PLCB1 (phospholipase C beta 1)
- PRKG1 (protein kinase cGMP-dependent 1)
- PRL (prolactin)
- PSMC3 (proteasome 26S subunit, ATPase 3)
- PSMC6 (proteasome 26S subunit, ATPase 6)
- PSMD1 (proteasome 26S subunit, non-ATPase 1)
- PSMD2 (proteasome 26S subunit ubiquitin receptor, non-ATPase 2)
- PSMD4 (proteasome 26S subunit ubiquitin receptor, non-ATPase 4)
- PSMD7 (proteasome 26S subunit, non-ATPase 7)
- RCVRN (recoverin)
- SAG (S-antigen visual arrestin)
- SEM1 (SEM1 26S proteasome subunit)
- TBCA (tubulin folding cofactor A)
- TBCD (tubulin folding cofactor D)
- TBCE (tubulin folding cofactor E)
- TTL (tubulin tyrosine ligase)
- TUBA1B (tubulin, alpha 1b)
- TUBB4A (tubulin beta 4A class IVa)

Genes annotated directly: located in, ISS; IEA (64):
- AGBL5 (AGBL carboxypeptidase 5)
- ANGEL1 (angel homolog 1)
- ASCC3 (activating signal cointegrator 1 complex subunit 3)
- ATP6V1A (ATPase H+ transporting V1 subunit A)
- ATP6V1G1 (ATPase H+ transporting V1 subunit G1)
- BAX (BCL2 associated X, apoptosis regulator)
- BLOC1S1 (biogenesis of lysosomal organelles complex 1 subunit 1)
- CLU (clusterin)
- COX19 (cytochrome c oxidase assembly factor COX19)
- DDX1 (DEAD-box helicase 1)
- DGKA (diacylglycerol kinase alpha)
- DHX36 (DEAH-box helicase 36)
- DMTN (dematin actin binding protein)
- ELAC1 (elaC ribonuclease Z 1)
- ELMO2 (engulfment and cell motility 2)
- EXO5 (exonuclease 5)
- FAHD1 (fumarylacetoacetate hydrolase domain containing 1)
- FGF1 (fibroblast growth factor 1)
- GEMIN8 (gem nuclear organelle associated protein 8)
- GLUL (glutamate-ammonia ligase)
- GPX4 (glutathione peroxidase 4)
- GUK1 (guanylate kinase 1)
- HPCA (hippocalcin)
- HSP90B1 (heat shock protein 90 beta family member 1)
- HSPA5 (heat shock protein family A (Hsp70) member 5)
- KCTD5 (potassium channel tetramerization domain containing 5)
- MAP1LC3A (microtubule associated protein 1 light chain 3 alpha)
- METTL18 (methyltransferase 18, RPL3 N3(tau)-histidine)
- MTMR2 (myotubularin related protein 2)
- NCDN (neurochondrin)
- NR4A1 (nuclear receptor subfamily 4 group A member 1)
- NUTF2 (nuclear transport factor 2)
- PARK7 (Parkinsonism associated deglycase)
- PDCD2 (programmed cell death 2)
- PDE6D (phosphodiesterase 6D)
- PITPNA (phosphatidylinositol transfer protein alpha)
- PITPNB (phosphatidylinositol transfer protein beta)
- PPM1F (protein phosphatase, Mg2+/Mn2+ dependent 1F)
- PRMT7 (protein arginine methyltransferase 7)
- PSMF1 (proteasome inhibitor subunit 1)
- REPIN1 (replication initiator 1)
- RGP1 (RGP1 homolog, RAB6A GEF complex partner 1)
- RGS10 (regulator of G protein signaling 10)
- RNF146 (ring finger protein 146)
- RNF146A
- S100A13 (S100 calcium binding protein A13)
- S100A16 (S100 calcium binding protein A16)
- SEC23A (SEC23 homolog A, COPII coat complex component)
- SHARPIN (SHANK associated RH domain interactor)
- SMYD2 (SET and MYND domain containing 2)
- SNRPD2 (small nuclear ribonucleoprotein D2 polypeptide)
- SNRPE (small nuclear ribonucleoprotein polypeptide E)
- SNRPF (small nuclear ribonucleoprotein polypeptide F)
- SNRPG (small nuclear ribonucleoprotein polypeptide G)
- STMN3 (stathmin 3)
- STRAP (serine/threonine kinase receptor associated protein)
- STX17 (syntaxin 17)
- SULT1E1 (sulfotransferase family 1E member 1)
- TBC1D7 (TBC1 domain family member 7)
- TTC5 (tetratricopeptide repeat domain 5)
- UCHL5 (ubiquitin C-terminal hydrolase L5)
- WDR91 (WD repeat domain 91)
- YTHDF2 (YTH N6-methyladenosine RNA binding protein F2)
- ZSWIM8 (zinc finger SWIM-type containing 8)

Genes annotated directly: located in, ISS (42):
NAA50 EIF4E CAPN1 PRKCG SKP1 AIF1 RAB7A GEMIN7 FBXO2 BIRC5 HYAL2 MICAL1 CCL3 ALKBH8 BAIAP2 PDZD11 GTPBP1 CTSH MTPN SHMT1 TANGO2 KCNAB1 BLVRB PRKCA ATP6V1B2
COMT FHIT PSRC1 SMN2 CTNNB1 GRB7 THEM4 RASGRP4 GEMIN6 PPIA KCNAB2 CAPN3 CIDEC ITGB1BP1 RPL13 CTU1 ATP6V1E1

Genes annotated directly: is active in, IBA; IEA | located in, IEA (10):
- ALAD (aminolevulinate dehydratase)
- ALDOB (aldolase, fructose-bisphosphate B)
- ALOX12 (arachidonate 12-lipoxygenase, 12S type)
- DPH3 (diphthamide biosynthesis 3)
- FABP1 (fatty acid binding protein 1)
- FPGS (folylpolyglutamate synthase)
- MDH1 (malate dehydrogenase 1)
- NAPRT (nicotinate phosphoribosyltransferase)
- PGAM1 (phosphoglycerate mutase 1)
- UAP1 (UDP-N-acetylglucosamine pyrophosphorylase 1)

Genes annotated directly: is active in, IBA | located in, ISS (14):
- LHPP (phospholysine phosphohistidine inorganic pyrophosphate phosphatase)
- CTU2 (cytosolic thiouridylase subunit 2)
- GPD1 (glycerol-3-phosphate dehydrogenase 1)
- MOV10 (Mov10 RNA helicase)
- PANK3 (pantothenate kinase 3)
- GLTP (glycolipid transfer protein)
- CYLD (CYLD lysine 63 deubiquitinase)
- SOD1 (superoxide dismutase 1)
- PDE2A (phosphodiesterase 2A)
- HSD17B14 (hydroxysteroid 17-beta dehydrogenase 14)
- SPG21 (SPG21 abhydrolase domain containing, maspardin)
- EIF4EBP1 (eukaryotic translation initiation factor 4E binding protein 1)
- PRDX6 (peroxiredoxin 6)
- FABP4 (fatty acid binding protein 4, adipocyte)

Genes annotated directly: is active in, IBA | located in, TAS; IEA (10):
- PSMA4 (proteasome 20S subunit alpha 4)
- PSMB10 (proteasome 20S subunit beta 10)
- PSMB2 (proteasome 20S subunit beta 2)
- PSMB3 (proteasome 20S subunit beta 3)
- PSMB4 (proteasome 20S subunit beta 4)
- PSMB5 (proteasome 20S subunit beta 5)
- PSMB6 (proteasome 20S subunit beta 6)
- PSMB9 (proteasome 20S subunit beta 9)
- PSMD13 (proteasome 26S subunit, non-ATPase 13)
- TXNRD1 (thioredoxin reductase 1)

Further genes annotated to more specific terms (209):
LAS1L, RPL32, RPS4X, E1BGR6, E1BLY1, RPS20, SENP5, A0A3Q1MFH1, BBS12, RPL21, F1MR01, RPL37A, LOC528470, RPL28, RPS24, WDR83OS, RPS14, E1B7A8, HBG, LYRM4, NDUFAB1, FUS, F1MDX5, SGTB, F1MQJ8,
A0A3Q1MB96, G3X861, APOD, RPL36A, A0A3Q1LS99, LOC132344467, RPL3L, HBE4, A0AAF6ZQK7, G3N206, E1BHA5, A0ABI0NW65, DHX29, A0A3Q1M4M0, CCT3, RPL12, E1BFM3, A0ABI0NU00, CCT6B, G3MYE2, G3N0K3, RPL15, RPS6, RPS7, A0A3Q1LP69,
G3MWX5, G3N0T8, RPL27A, RPL26L1, HBZ, IKBKG, A0A3Q1LVC3, G3N2H8, A0A3Q1MP79, E1B8L7, HBM, PIAS1, HBA1, RPL22, RPL10, A0A3Q1LST0, RPL8, A0A0A0MPA4, BBS10, CCDC47, F1MY24, LOC619131, NLRP6, A0AAA9SVG2, RPL7,
G3N1F5, A0AAA9T879, A0A3Q1LNR2, F1N3R2, ISG15, A0A3Q1M695, RPLP2, G3MXR3, ENO3, G3N267, RPL30, F1MHJ6, ENO4, A0ABI0NNG6, A0A3Q1LNV2, RPL24, RPL3, RPL23A, RPL26, RPL13A, RPL17, LOC107132395, RPS17, G3N288, A0A3Q1LZ14,
A0A3Q1LQD0, RPL37, A0A3Q1LKR0, LOC511302, LOC101906914, GNAQ, ENO2, RPS9, E1B8G4, CCT7, F1MH76, RPS27, E1B983, UBC, E1BAT6, RPS15, A0A3Q1MTI8, F1MM67, HBE1, RPS11, RPL4, ENO1, SGTA, NAIP, E1BFX3,
RPL39, G3X7N2, A0AAA9T1N2, F1MJH2, CCT5, E1BGR7, RPL7A, A0A3Q1LRX4, TMEM147, A0A3Q1LX62, TMCO1, LOC533308, ISCU, UBA52, LOC101906221, A0ABI0NV81, NCLN, RIPK1, HBE2, ERC1, CCT8, LOC101902561, LOC515570, HSPD1, RPS2,
A0A452DJ23, HBS1L, RPL11, RPS19, A0A3Q1MN57, ARL6IP5, SENP7, RPS3, E1BEQ3, RPL35, F1N7A3, F1N0W3, A0AAA9T6K1, A0ABI0NL64, PIAS3, E1BE42, GUCY1B1, RPS16, F1MJ14, HBA, RPS13, RPS10, RPL31, LOC107131172, UBB,
ASCC2, NLRP9, E1BAP8, HBB, GUCY1A2, HBQ1, RPL9, LOC100336029, A0ABI0P6I3, RPL14, PFKM, LOC101903301, RPL18A, RPL35A, RPS15A, RPL5, RPS5, F1MG09, LOC132344312, RPSA, LOC781576, CTU1B, CCT6A, G3MXR5, E1BHM9,
FBXO45, PELO, GUCY1A1, G3MX45, RPL10L, RPS27L, A0A3Q1MBQ4, RPS27A, PRKCB
